# nucleotide transmembrane transporter activity

Organism: Gallus gallus
Source: Gene Ontology annotations
Aspect: molecular function
Evidence codes: IEA electronic annotation

Enables the transfer of a nucleotide, any compound consisting of a nucleoside that is esterified with (ortho)phosphate, from one side of a membrane to the other.

Genes annotated directly (1):
- SLC25A32 (solute carrier family 25 member 32): enables, IEA

Further genes annotated to more specific terms (21):
- A0A8V0YYX9
- ABCC5 (ATP binding cassette subfamily C member 5)
- ANKH (ANKH inorganic pyrophosphate transport regulator)
- LOC418298 (solute carrier family 25 member 33-like)
- LRRC8A (leucine rich repeat containing 8 VRAC subunit A)
- PANX1 (pannexin 1)
- SLC17A9 (solute carrier family 17 member 9)
- SLC19A1 (solute carrier family 19 member 1)
- SLC25A17 (solute carrier family 25 member 17)
- SLC25A25 (solute carrier family 25 member 25)
- SLC25A33 (solute carrier family 25 member 33)
- SLC25A36 (solute carrier family 25 member 36)
- SLC25A4 (solute carrier family 25 member 4)
- SLC25A42 (solute carrier family 25 member 42)
- SLC25A47 (solute carrier family 25 member 47)
- SLC25A5 (solute carrier family 25 member 5)
- SLC25A51 (solute carrier family 25 member 51)
- SLC25A6 (solute carrier family 25 member 6)
- SLC35B1 (solute carrier family 35 member B1)
- SLC35B2 (solute carrier family 35 member B2)
- SLC35B3 (solute carrier family 35 member B3)

Identifier: GO:0015215
Parent terms: is a organophosphate ester transmembrane transporter activity; is a nucleobase-containing compound transmembrane transporter activity
Child terms with annotated genes: purine nucleotide transmembrane transporter activity (18); pyrimidine nucleotide transmembrane transporter activity (3); FAD transmembrane transporter activity (2); FMN transmembrane transporter activity (1)
